Organism: Homo sapiens
Source: Harmonizome dataset GO Biological Process Annotations 2025
Set type: biological process
Association: gene-biological process associations from curated gene annotations
Measurement: association by literature curation

Genes (9):
- SYT12 (synaptotagmin 12)
- COPS5 (COP9 signalosome subunit 5)
- IKBKG (inhibitor of nuclear factor kappa B kinase regulatory subunit gamma)
- RAB27A (RAB27A, member RAS oncogene family)
- TESK1 (testis associated actin remodelling kinase 1)
- CCDC186 (coiled-coil domain containing 186)
- LIMK2 (LIM domain kinase 2)
- RAB11A (RAB11A, member RAS oncogene family)
- F8A1 (coagulation factor VIII associated 1)

Gene list: establishment of vesicle localization
The directed movement of a vesicle to a specific location. (Gene Ontology, GO_0051650)
Link: http://amigo.geneontology.org/amigo/term/GO:0051650
